# cellular stress response to acid chemical

Organism: Homo sapiens
Source: miEAA, miRPathDB GO Biological process mature

microRNAs (1):
- hsa-miR-942-3p
